A1207
Homo sapiens, Harmonizome dataset Achilles Cell Line Gene Essentiality Profiles

Set type: cell line
Association: gene-cell line associations by sensitivity of cell line to gene knockdown
Measurement: relative cell proliferation

Increased fitness (329):
PSAP, MTMR12, CYP2D6, DLX6, ZNF707, NMNAT1, ABHD16B, COX7A1, LAMP1, IMPACT, NRL, SOD1, NHLH2, SMPDL3A, CD36, ZKSCAN1, POFUT1, PKN3, EIF2B1, NUP214, CYP2A6, PSMD3, PIAS4, VTI1A, NAA10,
ZNF83, POLR2E, UGCG, RHBDD2, ABCB7, THADA, BPTF, WNT5A, PHACTR1, DDOST, DIDO1, FGF22, USP5, DHX16, SLC2A11, RUVBL2, ITGAL, KRT6C, POU1F1, ARPC1B, THOC7, PARP1, CYSLTR1, STX19, OR2AK2,
GPR155, NUP155, ZC3H13, NDUFS1, PDHA2, VTA1, PRPSAP2, RBM39, PLEKHG1, OTUD7B, GJA9-MYCBP, P2RY6, FKBP1A, LAMP2, NCOR1, PHB2, USP34, SF3B1, NPR2, CCL25, RAP1GDS1, SSBP4, CITED2, ZNF92, NDUFV1,
ZSCAN10, PSMA7, ERCC2, GREB1, P2RY10, CDCA8, POLR2K, KRT3, IL17C, CDK9, RPL23AP64, TNFRSF8, ITGAM, RPS27A, TTK, RAB6B, SLC15A2, EEF2, LSM3, TGFB1I1, MYL12A, ZNF117, REXO2, PRPF6, EIF4A3,
ALYREF, IFIT3, TRPC3, TRPV2, LRPPRC, HIPK4, SP1, EGLN1, HRH2, CPE, ZNF579, ZNF563, SLC7A10, HES4, H1-7, CSNK2B, CHUK, SNRPE, PRSS48, PRPF8, PCSK1, GPR174, SGPP2, BNC2, PUF60,
SLC9A5, GLYCTK, ZNF43, DLG4, BTK, MOCS3, CARM1, PRPF38A, SOX7, PHKA1, GABRR3, ATP6V0E2, PSMA3, RNF148, MDK, MT1F, RRN3, TRIM48, RALBP1, MYL12B, ZNF345, INPP5D, CD81, OPN4, PAK5,
GABRB2, KDM2A, AKAP10, ERVFRD-1, IGBP1, KCNJ5-AS1, SYNCRIP, RECQL4, RHOA, CDK13, BTF3P11, PTDSS2, PPFIA1, POFUT2, MFNG, MET, RFX2, MASTL, PRSS36, UBA1, SNRPA1, SSBP2, CAPSL, PON1, PDCD6IP,
SEC23B, KCTD8, NDUFB10, ITGA9, KRT18, HSPE1-MOB4, SLC6A7, NXF3, IGFBP5, CCL24, COPS2, CD99, MED14, TAF10, RBM47, GPR32, NRIP3, ZNF566, ABCD3, MYC, MCTP1, RGN, APOA2, ADSS2, POLR2F,
IRF1, C17orf75, IKZF2, XIAP, ZNF708, ZNRF2, CLEC4D, CTAGE1, CDC40, DCP1B, HBE1, SMPD3, DDX24, ARSB, PIK3R5, PMF1, SEMA6A, PRAG1, USP54, E4F1, USP17L4, KRT7, PSEN1, SV2B, ZIK1,
VIM, TFDP3, POP1, CNKSR2, ZNF619, KCNE2, PLOD1, TOP1, CYP51A1, SELE, PSKH2, RBMX, ARSA, DPEP2, HPGDS, GTSE1, NME5, ADAM12, DPM2, PNPT1, UPF1, ADAMTSL4, BHLHE22, RBMXL1, SLC6A16,
FLG2, EFNA2, ZNF257, NLGN1, ACOT2, F2RL1, IFT20, CRK, ERBIN, COPA, DSG1, OGDH, AGFG1, IK, CENPN, RNF19B, PCYOX1, SPTLC1, CTSE, CBS, RPSA2, RASL10B, CPM, PARP16, USP17L3,
MGMT, CBX4, MNX1, CASP14, CSF2, RERG, THAP12, SMG6, SLC19A2, PARP10, NOTCH2, ANK2, GBX2, HAAO, ABO, ZNF500, ZNF493, AMDHD1, IGBP1P1, TGFBR2, LTBP4, TCEA3, HDAC1, ZNF728, ANPEP,
ZC3H18, MEX3D, KCNJ15, GALNT3, UGT2A1, TK1, IMPDH2, BAZ1B, PHACTR4, ZNF560, LOC100506859, OR1S1, DHX30, CD320, SPINK1, ISY1, CDAN1, APOH, FCRL5, CBFA2T3, GNA14, PVR, POLR2J, GAL3ST4, PSMD11,
SRSF1, C8A, CELF3, CHRNG

Decreased fitness (259):
FDX1 ZFP28 MYBL1 RABL3 KCTD3 CERS5 KCNV1 GLS2 ATP6V1B1 NFYB CETN3 MTA3 ATPAF2 MSH2 BRSK1 SCARA3 CST2 IRX6 HPCAL1 HDAC10 TUBB2A MCTS1 AP1G1 G2E3 P2RY8
SERPINA12 NR4A3 ZNF324 PLAAT1 CDH6 SYTL2 SFXN2 HLX CABLES1 B3GNT5 PLCH1 TMPRSS11D LRP4 ZNF791 ITPR3 PGF CDKN1C EZR RAP1B KIR3DL3 KIR2DL2 B3GNT2 DLX3 KHSRP H2BC5
SKIL ATF2 KCNH7 ADPGK BMPR1A SFN BOK TNFRSF10D RGS1 SLC16A7 FOXI1 SMS VN1R1 FXR2 NOG RNASE4 TRIM58 FXYD1 PTDSS1 GCM1 GPR27 MS4A6A ITPKA DTX2 HPR
GPM6B RNMT PAX4 LPAR1 SLC45A2 GALNT13 ADPRH ERVW-1 CHN1 CCR10 ERI1 PDCD4 HTR7 ZNF621 POLM ZNF485 SDS UBE3B FCGR2C SLC10A5 KRT6A GEN1 ZNF37A BMP2K IL17RB
RNF183 FZD3 MADD RAD52 SPINK2 KCNA6 TAS1R2 ESCO1 SLC9A8 IGFBP1 RAB5B HOXB8 PTGR1 PRKN OR5AU1 PSMD5 ZFP91-CNTF APLP1 LOC647208 COBL MRGPRD SOCS6 COL11A1 PTPN6 ACSM1
SRY SRSF4 EMX2 MAPK13 TLX1 RGS16 SLC39A10 HSDL1 EPC1 HS3ST3B1 TUSC3 SUMO2 CNNM1 CNTF IRF8 RGR SLC39A7 TRIB3 NPEPPS IL26 SULF1 RALGAPA1 ABCB1 SLC34A1 CNGA3
SERPINB12 GGH MITF PLA2R1 OR3A2 TAS2R5 SORCS2 P3H2 XPOT OPN5 SLC25A12 F3 FKBP9 LIG3 RNF138 ST13 UBAC2 MC3R CAMK1D GFOD2 PECR PSMD4 MBOAT7 GLP1R SOX14
PEBP1 RPGR CYP8B1 ENAM PCCA NAE1 NFIB OR52W1 KIR2DS1 RBP4 LBR TTF2 SDHD MSL2 SNRNP70 SLC25A18 POMGNT1 FHIT PPID AMPD3 HSD11B1L ZNF793 NUDT9 ETNK1 KIF1B
F2 ADCY2 UBE2R2 DELEC1 ATP6V0D2 MARCO SLC6A9 SFXN1 HOMEZ GDF15 THOC6 CDO1 ICOS KCNK10 KCNIP4 QSOX1 INA NSRP1 PPP1R12A TSHZ1 PPM1D ASF1B TMX3 GNB1L ANGPT2
EMX1 MUCL3 ANK3 KCNE1 ADRB2 AKR1E2 CRYAA ABHD10 MRPS28 MED13L HACL1 HCN1 ELP3 ENO1 SUCLG2 PISD BATF2 KIR2DL1 HSD3BP4 FBXO9 H2AC8 ZNF25 SGPP1 IFNA21 TMPRSS11B
SLIT2 ZNF554 HOXC10 PITPNM1 BCL2L2 BMP5 SALL1 PGRMC2 BCL2
